Cell type: Idiopathic pulmonary fibrosis myofibroblast, Undefined
Species: Homo sapiens
Database: CellMarker 2.0
Papers: Novel insights from a multiomics dissection of the Hayflick limit. eLife 2022 (PMID 35119359)
Tissue: Undefined
Condition: normal

Marker genes (8):
- RUNX1 (RUNX family transcription factor 1): experiment (PMID 35119359)
- CTHRC1 (collagen triple helix repeat containing 1): experiment (PMID 35119359)
- SPARC (secreted protein acidic and cysteine rich): experiment (PMID 35119359)
- FSTL1 (follistatin like 1): experiment (PMID 35119359)
- PPIC (peptidylprolyl isomerase C): experiment (PMID 35119359)
- CALD1 (caldesmon 1): experiment (PMID 35119359)
- FBN1 (fibrillin 1): experiment (PMID 35119359)
- POSTN (periostin): experiment (PMID 35119359)
